Organism: Caenorhabditis elegans
Source: WormEnrichr library Anatomic Associations WormBase 2018
Set type: genes associated with an anatomical structure

Genes (98):
kvs-1, K07C11.10, nlp-15, daf-25, jbts-14, ser-3, peli-1, eat-4, flp-21, unc-103, egl-43, odr-3, lin-11, ser-5, srh-10, dyf-3, osm-10, sru-38, gpa-15, Y55D5A.1, dyf-11, osm-9, unc-42, osm-3, tub-1,
gpa-14, daf-2, nsy-7, tax-6, srh-18, arrd-4, grld-1, tbb-4, che-7, lite-1, unc-8, kqt-3, nphp-4, dpy-14, nphp-1, tyra-2, npr-1, egl-4, C33A12.4, glp-1, rgs-3, ocr-2, selt-1.1, mef-2, hlh-2,
gpa-11, ntr-2, srd-16, ser-1, qui-1, nhr-79, pkc-1, cank-26, mapk-15, maph-9, ntr-1, ins-1, hda-3, srx-47, ttx-7, mks-5, arrd-17, ugt-56, hda-4, octr-1, ceh-13, mir-124, gpc-1, kin-29, trpa-1,
dcar-1, die-1, gpa-1, gpa-13, mps-1, dyf-2, grk-2, inx-19, arr-1, sri-14, R102.2, srv-11, odr-8, ift-81, tmc-1, odr-4, gpa-6, srz-1, sra-6, cam-1, nlp-3, npr-2, pnc-1

Set: ASHL(WBbt:0003890)
